Organism: Homo sapiens
Source: Harmonizome dataset CTD Gene-Chemical Interactions
Set type: chemical
Association: gene-chemical associations by manual literature curation
Measurement: association by literature curation

Genes (74):
ABCC1, ACO2, ADA, AGT, AKR1C3, AKR7A2, APOE, APP, AR, ARF6, ARRB2, C5, CAT, CBS, CCL2, CD38, CRP, CYBA, CYBB, CYP1A1, DDIT3, EDN1, EDNRA, ESR1, GAPDH,
GAS5, GCH1, HMOX1, HRAS, HSPB1, IER3, IGF1, IL1B, IL5, ITGA3, ITGB1, JUN, KDR, LEP, LEPR, LPA, MAPK1, MAPK3, MT3, NCF1, NCF2, NOS2, NOS3, NOX1, NOX3,
PARK7, PDHA1, PINK1, POMC, PON2, POR, PRKCA, PRKCB, PTGS2, RPS6KB1, SELENOH, SERPINE1, SIRT1, SLC25A14, SMPD1, SOD1, SOD2, SOD3, TGFB1, TNF, TXNRD1, UCP1, VAV2, XDH

Gene set: Superoxides
Link: http://ctdbase.org/detail.go?type=chem&acc=D013481
